GO term: poly(G) binding
Species: Gallus gallus
Database: Gene Ontology annotations
Description: Binding to a sequence of guanine residues in an RNA molecule.
Identifier: GO:0034046
Synonyms: poly(G) binding, within an RNA molecule; poly(rG) binding
Parent terms: is a poly-purine tract binding
Aspect: molecular function
Evidence codes: IEA electronic annotation

Genes annotated directly: enables, IEA (6):
- ATXN1 (ataxin 1)
- FMR1 (Fragile X messenger ribonucleoprotein 1)
- HNRNPU (heterogeneous nuclear ribonucleoprotein U)
- MCRS1 (microspherule protein 1)
- PATL1 (PAT1 homolog 1, processing body mRNA decay factor)
- PNPT1 (polyribonucleotide nucleotidyltransferase 1)
